Organism: Homo sapiens
Source: ChEA3 tissue library, other lower GI
Content: genes co-expressed with the factor in samples of this tissue

Co-expressed genes (300):
MED13, ACAP2, LTN1, STRN, NHLRC2, SNX13, SMAD4, RC3H1, XPO4, SCYL2, PTAR1, BRAF, RLIM, UBA6, LATS1, RBM27, ZBTB41, ZBTB11, UBE3A, BRWD3, LNPEP, ZNF12, FBXO30, NEDD1, PIK3C2A,
SPAST, UBR3, DCUN1D1, WDR36, TENT2, STAG2, OPA1, MIB1, YES1, PDS5A, MAP3K7, EPC2, MKLN1, ATP7A, HCFC2, SLC30A6, ITCH, MARCHF7, G3BP1, PJA2, CAPN7, LEMD3, PIK3CA, ATF2, SP3,
MAP3K2, ZBTB44, PRKCI, AKAP11, TRAPPC8, RB1CC1, TNKS2, FEM1B, CLOCK, MANEA, TASOR, ARL5B, TRIM33, TOPBP1, DIS3, ZFX, TMEM106B, PTBP3, MEX3C, RAB3GAP2, PLEKHA8, NUP58, ZNF644, BLTP3B, SOS1,
UBE4A, AFF4, DCLRE1A, ARL5A, SMARCAD1, AGPS, VPS54, TBCEL, TMED8, PHC3, OSBPL8, TBL1XR1, PPM1A, SLC30A7, CHML, ZNF17, RB1, GPR180, CHD1, SCFD1, EXOC5, AQR, KIF5B, SNX14, RAP2A,
NAA30, TNPO1, ARHGAP12, IPO11, KPNA4, ZNF148, PPIP5K2, ZNF780B, KLHL15, TBC1D23, RICTOR, FHIP2A, FRS2, ZYG11B, SLC35F5, BTBD1, SMARCA5, SENP6, CDK17, NCBP1, NCKAP1, CEP120, IREB2, ZBTB33, RASA1,
CAND1, USP33, ABHD13, IBTK, SAMTOR, TRAPPC11, MED23, VCPIP1, PPP6R3, TRPM7, ATP11C, ATE1, RNF138, LRRC40, CDC73, UBR1, TMEM33, FOXN2, TRIM23, SMCHD1, YTHDC2, SLC25A46, MTMR6, DYRK1A, HNRNPLL,
CANX, NEK7, PTPN4, HS2ST1, SMAD5, WAPL, MRPS30, ZNF518B, MBTD1, BROX, CNOT6L, GABPA, CUL3, CPNE3, HAUS6, BNIP2, RANBP2, CACNA2D1, LNPK, INTS2, CSDE1, RHOT1, DPP8, TMTC3, YOD1,
FBXO3, ATAD1, ZC3H11A, ZNF441, MSL2, CACUL1, ZNF24, TMEM168, CHIC1, DLG1, ZFP28, ANKRD13C, RNF139, TPP2, ZZZ3, MAPK8, WASHC4, CCNT1, WDR26, ADAM10, CHUK, ASF1A, ZMYM2, BCLAF1, APAF1,
NUFIP2, FNIP1, POT1, HYCC1, SLC35A5, KLHL9, GPD2, RPRD1A, ARMC1, RC3H2, ZNF207, USO1, FBXO11, ELMOD2, PRKD3, TMED7, RAB22A, ZFP62, EDEM3, SLC25A40, AGL, JAK2, TOP2B, TRIP11, PCNX4,
LIN7C, SLC30A9, USP37, DICER1, DNAJB14, DZIP3, BMPR2, MON2, ZNF510, ZNF354C, NRAS, RBM26, ZNF654, CCNJ, SKIC3, ANKIB1, GNA13, STAG1, MAP4K3, ZDHHC21, NMD3, FBXL4, SOS2, CASD1, IMPACT,
FBXL3, ZNF800, ABCE1, ZBTB24, HSPA13, QSER1, CNOT6, SMIM13, PPP3CB, TAS2R14, MATR3, LRP6, GPAM, PPP4R3B, ZMYM1, FBXO28, RNF169, SPRED1, ZFR, DESI2, TRAPPC13, RELCH, MINDY3, ERBIN, KLHL28,
RNF38, SEC24B, TADA1, TMEM184C, OTULIN, ZNF227, SPAG9, CPSF6, EIF2AK2, GUF1, RFX7, POLR2M, ZFP1, HECTD2, GPBP1, RLF, ARHGAP5, TNKS, ZNF184, BPNT2, TRMT1L, RBBP9, PTBP2, ZC3H12C, MFAP3

Transcription factor: LIN54 (lin-54 DREAM MuvB core complex component)
